GO term: tumor necrosis factor receptor activity
Species: Macaca mulatta
Database: Gene Ontology annotations
Description: Combining with tumor necrosis factor, a proinflammatory cytokine produced by monocytes and macrophages, to initiate a change in cell function.
Identifier: GO:0005031
Synonyms: TNF receptor activity; tumor necrosis factor-activated receptor activity
Parent terms: is a death receptor activity
Aspect: molecular function
Evidence codes: IBA biological aspect of ancestor; IEA electronic annotation

Genes annotated directly (3):
- EDA2R (ectodysplasin A2 receptor): enables, IEA
- FAS (Fas cell surface death receptor): enables, IBA
- TNFRSF18 (TNF receptor superfamily member 18): enables, IEA

Genes annotated directly: enables, IBA; IEA (4):
- TNFRSF4 (TNF receptor superfamily member 4)
- TNFRSF11A (TNF receptor superfamily member 11a)
- TNFRSF1A (TNF receptor superfamily member 1A)
- TNFRSF1B (TNF receptor superfamily member 1B)
